# CHARGE syndrome

Organism: Homo sapiens
Source: GenCC gene-disease validity submissions

Genes (3):
- CHD7 (chromodomain helicase DNA binding protein 7): definitive (autosomal dominant, ClinGen) PMID:15300250 PMID:17149726; strong (autosomal dominant, Labcorp Genetics (formerly Invitae)) PMID:16207732 PMID:20186815; supportive (autosomal dominant, Orphanet) PMID:20301296; definitive (autosomal dominant, G2P) PMID:15300250 PMID:16118347; 1 more
- SEMA3E (semaphorin 3E): limited (autosomal dominant, Ambry Genetics); limited (unknown, Labcorp Genetics (formerly Invitae)) PMID:26633542 PMID:30653986; limited (autosomal dominant, ClinGen) PMID:15235037 PMID:31464029
- CDK9 (cyclin dependent kinase 9): limited (autosomal recessive, LiferaOmics) PMID:26633546 PMID:33640901

Identifier: MONDO:0008965
